neurotransmitter receptor transport to postsynaptic membrane (GO:0098969)
Danio rerio, FishEnrichr library GO Biological Process 2018

Set type: genes annotated to a Gene Ontology biological process

Genes (9):
arhgap44b erbin rab11a rab11al rab8a scrib si:ch211-114m9 stx1b stx3a
